Organism: Danio rerio
Source: Alliance of Genome Resources curated wild-type expression
Aspect: zebrafish anatomy

Genes expressed here (25):
- atf5b (activating transcription factor 5b): (Larval:Day 5, RNA in situ) PMID:32663618; (Hatching:Long-pec, RNA in situ) PMID:32663618; 1 more
- atp1a1a.3 (ATPase Na+/K+ transporting subunit alpha 1a, tandem duplicate 3): (Larval:Protruding-mouth, RNA in situ) PMID:22273551; (Larval:Day 5, RNA in situ) PMID:22273551
- cldnb (claudin b): (Larval:Protruding-mouth, immunohistochemistry) PMID:18712783; (Larval:Protruding-mouth, RNA in situ) PMID:19289112
- ebf3a (EBF transcription factor 3a): (Larval:Day 5, RNA in situ) PMID:30681411
- epcam (epithelial cell adhesion molecule): (Larval:Protruding-mouth, RNA in situ) PMID:18585376
- fgfr1a (fibroblast growth factor receptor 1a): (Larval:Day 5, RNA in situ) PMID:27351484
- fgfr2 (fibroblast growth factor receptor 2): (Larval:Day 5, RNA in situ) PMID:27351484
- fndc7a (fibronectin type III domain containing 7a): (Larval:Day 5, RNA in situ) PMID:30681411
- fthl28 (ferritin, heavy polypeptide-like 28): (Larval:Day 5, RNA in situ) PMID:22273551
- hebp2 (heme binding protein 2): (Larval:Protruding-mouth, RNA in situ) PMID:22273551; (Larval:Day 5, RNA in situ) PMID:22273551
- ier2b (immediate early response 2b): (Larval:Protruding-mouth, RNA in situ) PMID:22273551
- isl1a (ISL LIM homeobox 1a): (Larval:Day 5, RNA in situ) PMID:30681411
- lfng (LFNG O-fucosylpeptide 3-beta-N-acetylglucosaminyltransferase): (Larval:Day 5, RNA in situ) PMID:30681411
- lman2la (lectin, mannose binding 2 like a): (Larval:Protruding-mouth, immunohistochemistry) PMID:18712783
- ms4a17a.11 (membrane-spanning 4-domains, subfamily A, member 17A.11): (Larval:Day 5, RNA in situ) PMID:22273551
- notch1a (notch receptor 1a): (Larval:Day 6, RNA-seq) PMID:32109392; (Larval:Days 7-13, RNA-seq) PMID:32109392; 1 more
- notch3 (notch receptor 3): (Larval:Protruding-mouth, RNA in situ) PMID:19289112
- pcsk5a (proprotein convertase subtilisin/kexin type 5a): (Larval:Protruding-mouth, immunohistochemistry) PMID:20882679
- rltgr (RAMP-like triterpene glycoside receptor): (Larval:Day 4, immunohistochemistry) PMID:29044184
- seta (SET nuclear proto-oncogene a): (Larval:Day 5, RNA in situ) PMID:27754889
- setb (SET nuclear proto-oncogene b): (Larval:Day 5, RNA in situ) PMID:27754889
- sh2b1 (SH2B adaptor protein 1): (Larval:Protruding-mouth, RNA in situ) PMID:40915553
- sox2 (SRY-box transcription factor 2): (Adult, RNA in situ) PMID:24115534; (Hatching:Long-pec, RNA in situ) PMID:21084119; 4 more
- tnks1bp1 (tankyrase 1 binding protein 1): (Larval:Protruding-mouth, RNA in situ) PMID:22273551
- wu:fb60e10 (wu:fb60e10): (Larval:Day 5, RNA in situ) PMID:22273551; (Larval:Protruding-mouth, RNA in situ) PMID:22273551

Structure: neuromast support cell
Neuromast support cell is a non-sensory cell of the neuromast that extend between the sensory hair cells from the basement membrane to the apical surface; neuromast support cells are surrounded by neuromast mantle cells.
Identifier: ZFA:0009363
Synonyms: neuromast support cells
Parent terms: is a anatomical entity; is a cell; part of neuromast
